Organism: Caenorhabditis elegans
Source: WormEnrichr library GO Biological Process 2018
Set type: genes annotated to a Gene Ontology biological process

Genes (24):
ccnk-1, cdkr-3, cic-1, cit-1.1, cit-1.2, cks-1, cya-1, cya-2, cyb-1, cyb-2.1, cyb-2.2, cyb-3, cyd-1, cye-1, cyh-1, cyl-1, cyy-1, F25B5.5, him-6, mnat-1, T12C9.7, W05G11.2, Y71G12B.27, ZK1127.4

Set: regulation of cyclin-dependent protein serine/threonine kinase activity (GO:0000079)
